# D-myo-inositol (3,4,5,6)-tetrakisphosphate biosynthesis

Organism: Homo sapiens
Source: Biocyc, Enrichment Map gene sets

Genes (2):
IPMK, ITPK1

Identifier: PWY-6365
